# Sarcoma_Baird05_12genes

Organism: Homo sapiens
Source: GeneSigDB
Tissue: Sarcoma
Study organism: Human
Platform: affy_U133A
Source paper: PMID 16230383, Table21

Table 2. Tyrosine kinases and receptor tyrosine kinases associated with individual tumor groups (shown are the mostly highly weighted)

Genes (7):
PDGFRB, PDGFRA, JAK1, FGFR3, FGFR4, KIT, FLT1
